mosaic variegated aneuploidy syndrome 4
Xenopus tropicalis, Alliance of Genome Resources disease annotations

A mosaic variegated aneuploidy syndrome that is characterized by mosaic aneuploidy, patients have microcephaly, mild developmental delay, and mild maculopathy and that has material basis in compound heterozygous mutation in the CENATAC gene on chromosome 11q23.

Identifier: DOID:0060981
Synonyms: MVA4
Parent terms: is a autosomal recessive disease; is a mosaic variegated aneuploidy syndrome
Evidence codes: IEA electronic annotation

Associated genes (1):
- cenatac (centrosomal AT-AC): implicated via orthology, IEA based on CENATAC (Hsa)
